CHST8 (Homo sapiens): relations recorded in MSigDB transcription factor motif sets

CHST8 has its expression controlled by FOXJ1; FOXO4; HOXA4; HSF1; IRF7; LHX3; MAZ; PAX2; PPARA; SOX9; SRF; TCF3; VSX1.